TTR (Homo sapiens): relations recorded in MSigDB transcription factor motif sets

TTR has its expression controlled by ALX1; CUX1; FOXA2; FOXC1; FOXF2; FOXO3; HNF1A; HNF4A [PMID 2786140, 7565696, 15959514]; ONECUT1; PBX1; PITX2; RFX1; TRAF4.